Organism: Homo sapiens
Source: Harmonizome dataset CTD Gene-Disease Associations
Set type: disease
Association: gene-disease associations by manual literature curation
Measurement: association by literature curation

Genes (48):
- GLRX5 (glutaredoxin 5)
- GDF15 (growth differentiation factor 15)
- SLC25A38 (solute carrier family 25 member 38)
- SOD2 (superoxide dismutase 2)
- ABCB7 (ATP binding cassette subfamily B member 7)
- ALAS2 (5'-aminolevulinate synthase 2)
- CASP3 (caspase 3)
- BCL2 (BCL2 apoptosis regulator)
- IL6 (interleukin 6)
- DDIT3 (DNA damage inducible transcript 3)
- TGFB1 (transforming growth factor beta 1)
- IL1B (interleukin 1 beta)
- TNF (tumor necrosis factor)
- NOS2 (nitric oxide synthase 2)
- CASP9 (caspase 9)
- CDKN1A (cyclin dependent kinase inhibitor 1A)
- TFRC (transferrin receptor)
- BMP4 (bone morphogenetic protein 4)
- TP53 (tumor protein p53)
- HMOX1 (heme oxygenase 1)
- OGDH (oxoglutarate dehydrogenase)
- CAT (catalase)
- ARHGDIA (Rho GDP dissociation inhibitor alpha)
- MMP13 (matrix metallopeptidase 13)
- ABCC1 (ATP binding cassette subfamily C member 1 (ABCC1 blood group))
- ATM (ATM serine/threonine kinase)
- TF (transferrin)
- GADD45A (growth arrest and DNA damage inducible alpha)
- CCL2 (C-C motif chemokine ligand 2)
- PTGS2 (prostaglandin-endoperoxide synthase 2)
- SRC (SRC proto-oncogene, non-receptor tyrosine kinase)
- GSTT1 (glutathione S-transferase theta 1)
- ACO2 (aconitase 2)
- CRP (C-reactive protein)
- MMP1 (matrix metallopeptidase 1)
- APP (amyloid beta precursor protein)
- EPAS1 (endothelial PAS domain protein 1)
- SERPINE1 (serpin family E member 1)
- HIF1A (hypoxia inducible factor 1 subunit alpha)
- MAPK3 (mitogen-activated protein kinase 3)
- KLF4 (KLF transcription factor 4)
- NFKBIA (NFKB inhibitor alpha)
- MAPK1 (mitogen-activated protein kinase 1)
- B2M (beta-2-microglobulin)
- MPO (myeloperoxidase)
- MBP (myelin basic protein)
- IGF1 (insulin like growth factor 1)
- HEPH (hephaestin)

Gene list: Anemia, Sideroblastic
An aplastic anemia where the bone marrow produces ringed sideroblasts rather than healthy red blood cells (erythrocytes). (Human Disease Ontology, DOID_8955)
Link: http://ctdbase.org/detail.go?type=disease&acc=MESH:D000756
